Organism: Homo sapiens
Source: Probes & Drugs

Targets (5):
- KMT2A (lysine methyltransferase 2A): biochemical pActivity 4.5
- MAPT (microtubule associated protein tau): biochemical pActivity 5.85
- MEN1 (menin 1): biochemical pActivity 4.9
- POLB (DNA polymerase beta): biochemical pActivity 4.35
- RAD52 (RAD52 DNA repair protein): biochemical pActivity 5.47

Compound: MMV000561
